# mmp15

Organism: Homo sapiens
Source: Harmonizome dataset GeneRIF Biological Term Annotations
Set type: biological term
Association: gene-biological term associations from literature-supported statements describing functions of genes
Measurement: association by literature curation

matrix metallopeptidase 15 (membrane-inserted). Proteins of the matrix metalloproteinase (MMP) family are involved in the breakdown of extracellular matrix in normal physiological processes, such as embryonic development, reproduction, and tissue remodeling, as well as in disease processes, such as arthritis and metastasis. Most MMP's are secreted as inactive proproteins which are activated when cleaved by extracellular proteinases. However, the protein encoded by this gene is a member of the membrane-type MMP (MT-MMP) subfamily; each member of this subfamily contains a potential transmembrane domain suggesting that these proteins are expressed at the cell surface rather than secreted. [provided by RefSeq, Jul 2008] (NCBI Entrez Gene Database, 4324)

Genes (5):
ENG, HLA-G, MMP15, MMP19, MMP3
